Organism: Homo sapiens
Source: CellMarker 2.0
Tissue: Peripheral blood
Condition: normal

Marker genes (4):
- CD19 (CD19 molecule): experiment (PMID 33040362)
- IL10 (interleukin 10): reported as IL-10; experiment (PMID 33040362)
- IL2RA (interleukin 2 receptor subunit alpha): reported as CD25; experiment (PMID 33040362, 34621271)
- TFRC (transferrin receptor): reported as CD71; experiment (PMID 33040362)

Cell type: Regulatory B(Breg) cell, Peripheral blood
Cell Ontology: CL:0000969
Papers: Longitudinal egg-specific regulatory T- and B-cell development: Insights from primary prevention clinical trials examining the timing of egg introduction. Allergy 2020 (PMID 33040362) | CyTOF-Enabled Analysis Identifies Class-Switched B Cells as the Main Lymphocyte Subset Associated With Disease Relapse in Children With Idiopathic Nephrotic Syndrome. Frontiers in immunology 2021 (PMID 34621271)
